COA3 (Homo sapiens): relations recorded in MSigDB transcription factor motif sets

COA3 has its expression controlled by CBFA2T2; CBFA2T3; EBF2; FOXO4; GATA4; HNF1A; JUN; MYB; NFE2; PCBP1; PTF1A; REPIN1; RUNX1; RUNX2; TEAD1; ZNF384.